microRNA: cfa-miR-18b
Species: Canis lupus familiaris
Database: miRDB v6.0
Method: targets predicted by MirTarget, scored from 50 to 100; a score above 80 is most likely real

Predicted targets, score 80 to 90 (27):
ADD3, ASXL2, CCN2, CPA3, EPB41L1, FBXL3, FRS2, GLRB, GOLGA3, GPR37, HMBOX1, HSD17B13, HSF5, IKZF3, INSYN2A, ITGA6, KPNA6, LYPD8, MAP3K1, NFAT5, PNISR, SH3BP4, SNAP23, SORBS2, TMEM170B,
TMEM230, ZNF367

Predicted targets, score 90 to 100 (13):
- MAP7D1 (MAP7 domain containing 1)
- MNDA (myeloid cell nuclear differentiation antigen)
- PDE4D (phosphodiesterase 4D)
- LOC610321 (UBAP1-MVB12-associated (UMA)-domain containing protein 1)
- HIF1A (hypoxia inducible factor 1 subunit alpha)
- ESF1 (ESF1 nucleolar pre-rRNA processing protein homolog)
- SOCS5 (suppressor of cytokine signaling 5)
- BBX (BBX high mobility group box domain containing)
- CREBL2 (cAMP responsive element binding protein like 2)
- PATJ (PATJ crumbs cell polarity complex component)
- ESR1 (estrogen receptor 1)
- IRF2 (interferon regulatory factor 2)
- TRAPPC8 (trafficking protein particle complex subunit 8)

Transcript models since retired from RefSeq, score 80 or more (96):
- XM_005621032
- XM_014120131
- XM_005638070
- XM_014107023
- XM_014107197
- XM_014106784
- XM_014107028
- XM_005615522
- XM_014106300
- XM_014120569
- XM_005637263
- XM_014107019
- XM_005634031
- XM_005620231
- XM_005620767
- XM_005628948
- XM_014117223
- XM_014106773
- XM_005625611
- XM_539997
- XM_014114204
- XM_005632813
- XM_014108961
- XM_005617402
- XM_005629998
- XM_014121700
- XM_014114206
- XM_014120125
- XM_014107024
- XM_535503
- XM_005634818
- XM_847800
- XM_014120107
- XM_014120109
- XM_014120115
- XM_005617401
- XM_005634032
- XM_848443
- XM_014107030
- XM_014120126
- XM_014114137
- XM_014114205
- XM_014106766
- XM_014120110
- XM_003433639
- XM_014114203
- XM_014120122
- XM_014107033
- XM_014115486
- XM_014108897
- XM_014106775
- XM_014118210
- XM_014120112
- XM_014108895
- XM_014120111
- XM_531674
- XM_014107020
- XM_014115485
- XM_014107031
- XM_014107025
- XM_532701
- XM_014120123
- XM_014120117
- XM_005620768
- XM_005628947
- XM_014120124
- XM_005632275
- XM_014107021
- XM_005638071
- XM_014107027
- XM_014107029
- XM_014107032
- XM_005638474
- XM_014118170
- XM_014120120
- XM_014116599
- XM_005635660
- XM_005638069
- XM_014109895
- XM_014120106
- XM_014114207
- XM_014120121
- XM_014107022
- XM_014109378
- XM_014106299
- XM_014120116
- XM_014120105
- XM_014120108
- XM_014106491
- XM_005624548
- XM_003433204
- XM_014120113
- XM_014106774
- XM_014120114
- XM_005621031
- XM_014110231
